Organism: Caenorhabditis elegans
Source: WormBase development annotations

Genes expressed at this stage: WBPaper00040986 (103):
mir-57, hlh-3, die-1, sea-1, dsl-1, mab-5, his-72, lin-13, saeg-2, lir-2, swsn-7, tbx-11, nhr-79, elt-1, hnd-1, tbx-38, lin-1, unc-130, pros-1, moe-3, cnd-1, lsy-27, egl-5, irx-1, glp-1,
dhhc-10, F16B12.6, pgp-3, tbx-9, lin-26, mml-1, sup-37, tps-2, nfyb-1, nhr-68, elt-2, gadr-1, pes-1, cwn-1, hmg-11, ceh-43, hlh-1, pax-3, mel-28, nhr-2, pbrm-1, pgp-2, tbx-8, ceh-41, attf-2,
nhr-57, ZK185.1, cdc-5L, ceh-36, B0310.2, end-1, sdz-28, elt-6, madf-10, aptf-4, T22C8.3, ref-2, myrf-2, zip-9, alr-1, rbm-26, vab-7, ceh-27, nhr-69, ref-1, eef-1A.1, fkh-4, ceh-21, ceh-32, dpl-1,
tbx-37, pal-1, attf-4, pha-4, lin-11, sdz-38, sma-9, skr-8, dpy-31, hlh-26, hsp-3, ceh-6, nhr-25, F21D5.9, R144.3, egl-27, isw-1, C25D7.10, C50F7.5, nob-1, hmg-1.2, eor-1, lin-39, sdc-2, mep-1,
tlp-1, nhr-23, cep-1

Life stage: 169 min post first-cleavage Ce
The time period encompassing the 169th minute post first cleavage at 20 Centigrade with respect to Sulston's lineage tree.
Identifier: WBls:0000280
Parent terms: is a occurrent; is a C. elegans life stage occurring during gastrulation; part of gastrulating embryo Ce
